alpha-beta T cell activation
Sus scrofa, Gene Ontology annotations

The change in morphology and behavior of an alpha-beta T cell resulting from exposure to a mitogen, cytokine, chemokine, cellular ligand, or an antigen for which it is specific.

Identifier: GO:0046631
Synonyms: alpha-beta T lymphocyte activation; alpha-beta T-cell activation; alpha-beta T-lymphocyte activation
Parent terms: is a T cell activation
Child terms with annotated genes: alpha-beta T cell activation involved in immune response (19); CD4-positive, alpha-beta T cell activation (31); CD8-positive, alpha-beta T cell activation (3); alpha-beta T cell differentiation (36); alpha-beta T cell proliferation (1); NK T cell activation (4)
Aspect: biological process
Evidence codes: IEA electronic annotation

Genes annotated directly (1):
- INS (insulin): involved in, IEA

Further genes annotated to more specific terms (42):
- BATF (basic leucine zipper ATF-like transcription factor)
- KMT2A (lysine methyltransferase 2A)
- STAT3 (signal transducer and activator of transcription 3)
- MTOR (mechanistic target of rapamycin kinase)
- TBK1 (TANK binding kinase 1)
- SLAMF6 (SLAM family member 6)
- LCK (LCK proto-oncogene, Src family tyrosine kinase)
- LY9 (lymphocyte antigen 9)
- MEN1 (menin 1)
- ATF2 (activating transcription factor 2)
- EOMES (eomesodermin)
- IL6 (interleukin 6)
- BAG6 (BAG cochaperone 6)
- ASCL2 (achaete-scute family bHLH transcription factor 2)
- ZBTB7B (zinc finger and BTB domain containing 7B)
- IL6R (interleukin 6 receptor)
- GPR183 (G protein-coupled receptor 183)
- NFKBIZ (NFKB inhibitor zeta)
- ENTPD7 (ectonucleoside triphosphate diphosphohydrolase 7)
- RHOA (ras homolog family member A)
- ANXA1 (annexin A1)
- STOML2 (stomatin like 2)
- AP3B1 (adaptor related protein complex 3 subunit beta 1)
- IL12B (interleukin 12B)
- CTSV (cathepsin V)
- TNFSF8 (TNF superfamily member 8)
- IRF4 (interferon regulatory factor 4)
- GATA3 (GATA binding protein 3)
- TMEM98 (transmembrane protein 98)
- ELF4 (E74 like ETS transcription factor 4)
- TBX21 (T-box transcription factor 21)
- SEMA4A (semaphorin 4A)
- TOX (thymocyte selection associated high mobility group box)
- ICOS (inducible T cell costimulator)
- SPN (sialophorin)
- IL21 (interleukin 21)
- ITK (IL2 inducible T cell kinase)
- PIK3R1 (phosphoinositide-3-kinase regulatory subunit 1)
- PDP2 (pyruvate dehydrogenase phosphatase catalytic subunit 2)
- IL10 (interleukin 10)
- CD44 (CD44 molecule)
- RSAD2 (radical S-adenosyl methionine domain containing 2)
